GO term: myosin XI tail binding
Species: Arabidopsis thaliana
Database: Gene Ontology annotations
Description: Binding to the tail region of a myosin XI heavy chain.
Identifier: GO:0080115
Parent terms: is a myosin tail binding
Aspect: molecular function
Evidence codes: IBA biological aspect of ancestor; IDA direct assay; IEA electronic annotation; IPI physical interaction

Genes annotated directly (18):
- AT1G08800 (myosin-binding protein (Protein of unknown function, DUF593)): enables, IDA PMID:28096376; IBA; IEA
- AT1G18990 (myosin-binding protein, putative (Protein of unknown function, DUF593)): enables, IDA PMID:38495375; IBA; IEA
- AT1G30050 (tropomyosin): enables, IDA PMID:28096376
- AT1G70750 (myosin-binding protein (Protein of unknown function, DUF593)): enables, IDA PMID:28096376; IBA; IEA
- AT1G74830 (myosin-binding protein, putative (Protein of unknown function, DUF593)): enables, IBA; IEA
- AT2G30530 (zinc finger CCCH domain protein): enables, IDA PMID:28096376
- AT2G30690 (lateral signaling target-like protein (Protein of unknown function, DUF593)): enables, IDA PMID:28096376; IBA; IEA
- AT4G02800 (GRIP/coiled-coil protein): enables, IDA PMID:28096376
- AT4G13160 (zein-binding protein (Protein of unknown function, DUF593)): enables, IDA PMID:38495375; IEA
- AT5G01970 (heat-inducible transcription repressor): enables, IDA PMID:28096376
- AT5G04460 (RING/U-box superfamily protein): enables, IDA PMID:28096376
- AT5G06560 (myosin-binding protein (Protein of unknown function, DUF593)): enables, IDA PMID:28096376; IEA
- AT5G16720 (caldesmon-like protein (Protein of unknown function, DUF593)): enables, IDA PMID:28096376; IBA; IEA
- ATFP8 (Ras-related small GTP-binding family protein): enables, IPI with MYA2 PMID:18703495
- Phox1 (Octicosapeptide/Phox/Bem1p (PB1) domain-containing protein / tetratricopeptide repeat (TPR)-containing protein): enables, IDA PMID:28096376
- RABC2A (RAB GTPase homolog C2A): enables, IPI with MYA2 PMID:18703495
- WIT1 (WPP domain-interacting protein 1): enables, IBA
- WIT2 (WPP domain-interacting protein 2): enables, IDA PMID:28096376; IBA

Genes annotated directly: enables, IEA (7):
- AT5G57830 (zein-binding protein (Protein of unknown function, DUF593))
- AT4G30830 (myosin-like protein (Protein of unknown function, DUF593))
- AT3G54740 (zein-binding protein (Protein of unknown function, DUF593))
- AT1G18265 (zein-binding protein (Protein of unknown function, DUF593))
- AT2G24140 (myosin-J heavy chain-like protein (Protein of unknown function, DUF593))
- AT3G11850 (myosin-binding protein (Protein of unknown function, DUF593))
- AT4G13630 (zein-binding protein (Protein of unknown function, DUF593))
